# thiosulfate-thiol sulfurtransferase activity

Organism: Bos taurus
Source: Gene Ontology annotations
Aspect: molecular function
Evidence codes: IEA electronic annotation

Catalysis of the reaction: thiosulfate + 2 glutathione = glutathione disulfide + hydrogen sulfide + sulfite + 2 H+.

Genes annotated directly (1):
- TSTD1 (thiosulfate sulfurtransferase like domain containing 1): enables, IEA

Identifier: GO:0050337
Synonyms: thiosulphate-thiol sulphurtransferase activity
Parent terms: is a sulfurtransferase activity
